Organism: Homo sapiens
Source: miEAA, GO Annotations indirect mature

microRNAs (18):
- hsa-miR-124-3p
- hsa-miR-1277-5p
- hsa-miR-192-5p
- hsa-miR-193b-3p
- hsa-miR-1976
- hsa-miR-215-5p
- hsa-miR-3129-3p
- hsa-miR-369-3p
- hsa-miR-374a-5p
- hsa-miR-374b-5p
- hsa-miR-4279
- hsa-miR-4490
- hsa-miR-5583-5p
- hsa-miR-5692b
- hsa-miR-5692c
- hsa-miR-597-5p
- hsa-miR-615-3p
- hsa-miR-629-3p

microRNA set: myofibroblast contraction (GO:1990764)
